Disease: Oculogastrointestinal-neurodevelopmental syndrome
Species: Homo sapiens
Database: Orphanet rare diseases and associated genes
Description: A rare multiple congenital anomalies/dysmorphic syndrome characterized by eye abnormalities (including unilateral/bilateral microphthalmia, coloboma, unilateral ptosis and lens opacity) in addition to failure to thrive, renal anomalies (mainly horseshoe kidney, however ureteral-pelvic junction dysfunction and vesicoureteral reflux were also reported), imperforate anus and global developmental delay. Majority of the patients also present with hearing impairment, cardiac anomalies and dysmorphic features (triangular face, hypoplastic alae nasi, beaked nose, and small pointed chin).
Identifier: ORPHA:611201
Parent terms: is a Syndromic anorectal malformation; is a Syndromic microphthalmia-anophthalmia-coloboma; is a Multiple congenital anomalies/dysmorphic syndrome-intellectual disability; is a Rare syndromic genetic deafness; is a Genetic multiple congenital anomalies/dysmorphic syndrome-intellectual disability

Associated genes (1):
- CAPN15 (calpain 15): disease-causing germline mutation(s), PMID:32885237
